# ZSCAN4 (zinc finger and SCAN domain containing 4)

Organism: Homo sapiens
Source: TFLink, small- and large-scale evidence

Targets (1211):
ABCC12, ABCG2, ABHD14B, ABHD4, ABI3BP, ABR, ACBD5, ACP2, ACSM1, ACTR6, ACVR2A, ADAM10, ADAMTS10, ADAMTS19, ADAP2, ADGRE2, ADGRE5, ADGRG2, ADGRG7, ADIRF, ADNP, ADRA1A, AFTPH, AGAP3, AGBL3,
ALDH3A1, ALDH5A1, ALDH7A1, ALDOA, ALG1, ALKBH3, AMOTL2, ANGPT4, ANK2, ANK3, ANKRD11, ANKRD24, ANO8, ANP32E, ANXA2, APLP1, APOBEC1, APOD, APOLD1, APOM, ARAP1, ARAP3, ARHGAP1, ARHGAP23, ARHGAP24,
ARHGAP28, ARHGAP6, ARHGEF1, ARHGEF15, ARHGEF16, ARHGEF17, ARHGEF28, ARHGEF7, ARID1A, ARL8A, ARRB1, ARRB2, ARVCF, ASB13, ASB9, ASIC1, ASL, ASPG, ASPSCR1, ASXL3, ATAD3A, ATG16L1, ATP13A2, ATP1A3, ATP2B4,
ATP5MF, ATP5MF-PTCD1, ATP6V0A2, ATP6V1B2, ATP8A2, ATPAF2, AURKAIP1, AVPR2, AXL, BAG6, BAHCC1, BBC3, BBOX1, BBX, BCL11B, BCL2, BCL2L13, BCL7A, BCL7C, BCL9, BCL9L, BCLAF1, BCORL1, BDP1, BHLHE40,
BIRC3, BLK, BLOC1S1, BLOC1S2, BLTP3B, BMF, BMP3, BMS1, BOC, BORCS8, BPI, BRF2, BRSK1, BRSK2, BRWD1, BSG, BTBD19, BTF3, C10orf67, C11orf96, C16orf89, C17orf58, C17orf75, C1orf21, C2CD5,
C3orf52, C6orf136, C8orf34, C8orf74, CABIN1, CABP1, CACNA1D, CACNA2D4, CACYBP, CALCRL, CARD10, CARM1, CASC3, CASP7, CASZ1, CAV2, CCAR2, CCDC142, CCDC146, CCDC171, CCDC66, CCN1, CCN3, CCN5, CCND3,
CCNE1, CCNI, CCNY, CD109, CD300A, CD5, CD59, CD6, CDC14A, CDC25C, CDC37, CDC42EP4, CDC42SE1, CDCA3, CDKL5, CDKN1A, CDO1, CDYL2, CEBPG, CECR2, CELF4, CELF6, CEP43, CEP85, CERS5,
CERS6, CFDP1, CFL1, CGREF1, CHD1, CHD3, CHRDL2, CHRFAM7A, CHRM2, CHRNA2, CHRNA4, CHRNE, CHST13, CIMIP5, CITED1, CKAP5, CLASP2, CLDN1, CLDN7, CLPB, CLSTN3, CMIP, CMTM3, CNOT4, CNOT6L,
CNTFR, COL6A2, COLGALT2, COLQ, COMP, COPZ1, COPZ2, COQ3, COQ4, COX16, CPEB4, CPED1, CPNE5, CPVL, CRMP1, CRYZL1, CSAD, CSF1, CSGALNACT1, CSMD2, CSNK1D, CTF1, CTNNB1, CTSK, CTTNBP2,
CTU2, CTXND2, CUEDC1, CUL2, CUL4A, CUL9, CUX1, CXXC4, CYBC1, CYLD, DAAM1, DAZAP1, DCAF1, DCAF10, DCDC2, DCN, DDN, DDR2, DDX1, DDX55, DENND2A, DENND4B, DGKG, DGKK, DHRS13,
DIS3, DISC1, DIXDC1, DLL3, DLX3, DMAP1, DMC1, DMTN, DNAH2, DNAJB12, DNAJB13, DNAJB4, DNAJB6, DNAJC14, DNAJC5B, DNHD1, DOC2A, DOCK5, DPF1, DPH5, DPYSL3, DRG2, DST, DTNA, DTNBP1,
DTX4, DUOX1, DUSP2, DUSP26, DYNC2I2, DYRK1A, DZIP1L, EBF1, EBF4, ECE1, EDC3, EFCAB7, EFNA3, EGLN1, EGLN3, EID2B, EIF2AK3, EIF2B3, EIF2B4, EIF2B5, EIF2D, EIF3D, EIF4E3, EIF4G1, ELAVL2,
ELF2, ELN, ELP3, EMB, EMID1, EMP2, ENDOU, ENPP3, EPB41L2, EPB41L3, EPHA10, EPHX2, EPS15L1, ERAP2, ERC1, ERCC1, ETS2, ETV4, EVI5L, EXD2, EXOC3L4, EXOC7, EXOSC3, EXOSC7, EZH2,
F11, FABP5, FAHD1, FAM107B, FAM117B, FAM124A, FAM149A, FAM168A, FAM43A, FAM53C, FAN1, FANCC, FAT3, FAXC, FBXL17, FBXO32, FBXO45, FBXW7, FCHO1, FCHSD2, FCMR, FEZ1, FGD2, FGD3, FGF1,
FGF13, FGF7, FGF8, FGF9, FGR, FHDC1, FMNL1, FOXN3, FOXP1, FOXP2, FOXS1, FRA10AC1, FRAS1, FREM1, FRMD4B, FSD1, FSTL3, FXYD1, FXYD5, FYN, G0S2, GABBR1, GABPB2, GABRA6, GABRB2,
GAK, GAL3ST4, GAS7, GBA1, GCC1, GCC2, GCDH, GCNT2, GDF5, GEMIN6, GFI1B, GFRA1, GGA2, GGT1, GHR, GID4, GJC1, GLIS3, GLMP, GLYCTK, GNA15, GNAL, GNAO1, GNAQ, GNB2,
GNB5, GNLY, GOLGA6L22, GOLGA6L6, GOLIM4, GPAM, GPC6, GPHRA, GPM6A, GPR156, GPR162, GPR183, GPR78, GPR85, GRAP2, GRB10, GREM2, GRIA2, GRIK1, GRIN2B, GRIN2D, GRIPAP1, GRK1, GRM1, GRM4,
GSDMA, GSPT1, GSTCD, GTF2B, GTF3C5, GTPBP3, GUK1, H2AC25, H2BC15, HACD1, HADHA, HADHB, HAGH, HAPLN1, HAS1, HAS2, HAUS5, HDAC2, HDAC5, HDAC7, HEBP1, HECTD1, HECW2, HERC1, HERC3,
HEXA, HEXIM1, HIF3A, HIP1R, HIPK2, HIVEP1, HMGB1, HMOX1, HMX1, HNRNPH3, HNRNPU, HOOK1, HOXA3, HOXA9, HOXC5, HOXD10, HOXD3, HOXD8, HP1BP3, HPCA, HPCAL1, HPDL, HPS4, HS3ST3A1, HS3ST3B1,
HSPBP1, HSPD1, HSPE1, HSPE1-MOB4, HUWE1, HYAL4, HYCC1, IAH1, IFNLR1, IFT56, IGF1R, IGLV3-32, IGSF9B, IK, IKBKE, IKZF4, IL10RA, IL11RA, IL17REL, IL1R1, IL2RB, IL6R, INHA, INIP, INO80B,
INO80B-WBP1, INSYN2B, INTS12, INTS14, INTS9, IPO11, IRAG2, IRAK4, IRF2, IRF2BPL, ISLR2, ISM2, ITGA7, ITGA8, ITGAM, ITGB2, ITGB3BP, ITPK1, ITPRIP, ITSN1, IZUMO1, JADE2, JARID2, JCAD, JMJD4,
JOSD2, JPH2, JRK, KASH5, KBTBD4, KCNAB2, KCNH2, KCNH7, KCNIP1, KCNIP2, KCNJ10, KCNJ12, KCNJ5, KCNK1, KCNK10, KCNQ2, KCTD1, KCTD15, KCTD5, KGD4, KIAA1217, KIAA1671, KIAA1958, KIF11, KIF17,
KIF22, KIRREL1, KIRREL2, KLF7, KLHDC9, KLHL20, KLHL23, KLHL32, KLHL6, KMT2D, KMT2E, KPNB1, KREMEN1, KRT7, KSR2, L3MBTL2, LACTB, LAMA3, LAMP1, LASP1, LCNL1, LCORL, LCP1, LDB1, LDLRAD4,
LEF1, LEMD1, LEPR, LEPROT, LGI4, LHFPL1, LHX6, LHX9, LIG1, LIMCH1, LIMD1, LIMS1, LIN28A, LIN9, LINC02914, LIPE, LIX1L, LLGL2, LMBR1L, LMF1, LMO1, LMO2, LRFN2, LRFN3, LRRC27,
LRRC37B, LRRC45, LRRC49, LRRC63, LRRC74B, LRRK2, LRWD1, LSAMP, LSG1, LSM12, LTF, LURAP1, LZIC, LZTS1, MAB21L3, MACO1, MAD2L1BP, MADD, MAEL, MAF, MAFF, MAGI2, MAML3, MAN2C1, MANSC1,
MAP2K2, MAP3K13, MAPK10, MAPK1IP1L, MARCKS, MASP1, MAX, MBTPS2, MCOLN1, MCRS1, MDFI, MDGA1, MDGA2, MECOM, MED23, MEF2B, MEIS1, MEIS2, MEIS3, MGAT1, MGLL, MGRN1, MGST2, MID2, MINAR1,
MLLT11, MMP16, MPO, MPPED2, MRPL1, MRPL39, MRPS31, MRTFB, MSANTD3, MSC, MSH5, MSI2, MSRB2, MTA1, MTAP, MTFR1L, MTMR1, MTMR2, MTOR, MXI1, MYL6, MYL6B, MYO19, NADK2, NAGPA,
NANOS3, NBPF19, NBR1, NCAM1, NCDN, NCOR2, NCR3, NDNF, NDRG1, NDUFA2, NDUFAF1, NDUFS7, NECAP1, NEFL, NF1, NFATC3, NFE2L1, NFIB, NFIC, NFIX, NFKB1, NFKB2, NFKBIE, NFYC, NGEF,
NGFR, NHEJ1, NHLH1, NHSL2, NHSL3, NLGN1, NME1, NME2, NMNAT1, NOG, NOMO1, NOMO2, NOMO3, NOP16, NOS1, NOTCH2, NOTCH2NLA, NPAS3, NPEPL1, NPHP4, NPR3, NR1H3, NR1I3, NR2F1, NR2F6,
NR3C1, NREP, NRG1, NRIP2, NRN1, NSD2, NSD3, NTF3, NTRK2, NTS, NUCKS1, NUDT18, NUF2, NUMA1, NUP160, NUP98, OBSL1, OGT, ONECUT1, OR1N2, OSBPL10, OSBPL3, OTULIN, OVGP1, PAFAH1B3,
PAK3, PANK1, PAOX, PAQR9, PAX1, PAX3, PAX6, PBX1, PBX3, PCBP2, PCID2, PCSK1N, PDCD4, PDE1B, PDE4A, PDE4B, PDGFB, PDZD8, PDZK1IP1, PEF1, PEX39, PFKFB3, PFKFB4, PFKL, PGM5,
PHF1, PHF12, PHF21A, PHF21B, PHLDA3, PIGC, PIK3C2B, PIK3R3, PIPOX, PISD, PJA1, PLA2G4A, PLA2G6, PLAAT1, PLAAT3, PLAT, PLCB2, PLCB4, PLCH1, PLCXD2, PLEKHG1, PLEKHG2, PLIN3, PLPP4, PLXDC1,
PNCK, POLD2, POLR1A, POLR2H, POU4F1, POU6F2, PPCDC, PPIE, PPM1D, PPP1R12C, PPP1R1C, PPP2R2A, PPP2R2B, PPP3CA, PPP3R1, PPP6R1, PRDM6, PREX2, PRKCB, PRKCE, PRKG1, PROX1, PRPF19, PRPF40B, PRR7,
PRRT4, PRSS8, PSG11, PSG4, PSG5, PSG8, PSIP1, PSMB5, PSTK, PTCD1, PTK2B, PTPRZ1, PUS7L, PVALB, PYM1, R3HCC1L, R3HDM2, RAB11FIP1, RAB11FIP5, RAB2B, RAB40B, RAB5B, RAB7B, RABGAP1L, RAD52,
RAET1E, RAI2, RAMP3, RAP1GAP2, RAPGEF6, RARG, RASA1, RASGRF1, RASGRF2, RASGRP3, RAVER1, RBBP5, RBFA, RBFOX2, RBFOX3, RBM22, RBM26, RBM28, RBM39, RBMS1, RCBTB2, RCN1, RCOR1, RCOR3, RD3,
RERE, REXO4, RFX1, RFX3, RFX4, RFXANK, RGS14, RGS16, RGS5, RHCE, RHOB, RIMBP3, RIMBP3B, RIMBP3C, RIMKLB, RIPOR2, RLN2, RNF128, RNF150, RNF217, RNF220, RNPC3, RNPS1, ROPN1, RPAP3,
RPL26, RPL29, RPS14, RPS27, RS1, RTBDN, RTEL1, RTN4RL2, RUFY1, RUNDC3B, RYR3, S100A14, S100PBP, SAMD13, SAMD14, SANBR, SAP30, SCAP, SCD, SCML4, SCN9A, SCPEP1, SCRT2, SEC14L5, SEC22B,
SELENON, SEMA3G, SEMA4F, SEMA6A, SEMA6D, SEPTIN5, SEPTIN9, SERP1, SERPINA11, SERPINE1, SF3A3, SFMBT2, SFXN5, SGCA, SH3BP1, SH3BP2, SH3D19, SH3KBP1, SHANK2, SHISA5, SHKBP1, SHROOM2, SIGIRR, SIPA1L2, SIRT6,
SKP1, SLC15A1, SLC16A5, SLC16A7, SLC1A3, SLC22A11, SLC24A1, SLC26A2, SLC26A4, SLC35A2, SLC35A3, SLC36A4, SLC44A1, SLC4A1AP, SLC5A2, SLC6A15, SLC6A8, SLC6A9, SLC7A10, SLC7A11, SLC8A2, SLCO5A1, SLF1, SLIT1, SLX9,
SMAD7, SMAP2, SMARCA2, SMARCD3, SMG7, SMN1, SMURF1, SMYD3, SMYD5, SNAP25, SNAP47, SNRNP35, SNX1, SORBS3, SORCS1, SORT1, SOX13, SOX5, SOX8, SOX9, SP5, SP8, SPAST, SPATA13, SPECC1L,
SPG21, SPINT1, SPN, SPOUT1, SPPL2B, SPRED1, SPSB1, SPTBN4, SPTSSA, SPX, SRFBP1, SRGAP3, SRP54, SRSF11, SRSF7, SSBP1, SSBP4, SSC5D, SSH2, SSPOP, ST7L, ST8SIA1, ST8SIA4, STARD3, STAT6,
STK40, STMN3, STMN4, STRBP, STRN, STUM, STXBP2, STXBP5L, SUMF1, SUPT7L, SYBU, SYN2, SYN3, SYNGAP1, SYNPO2, SYT14, SYT8, TAB1, TAB2, TAF4, TAF8, TAL1, TANC1, TARS2, TBC1D14,
TBC1D4, TBL1XR1, TBPL1, TBPL2, TBXAS1, TCF3, TCF4, TCF7L1, TEFM, TENM3, TENM4, TESMIN, TFAP4, TFDP1, TGFB2, TGFB3, TGFBR3L, TGM2, THUMPD1, TIAM2, TLCD3B, TLE3, TLK2, TMCC2, TMEM100,
TMEM101, TMEM121B, TMEM175, TMEM177, TMEM178A, TMEM182, TMEM204, TMEM238L, TMEM242, TMEM248, TMEM25, TMEM255A, TMEM41A, TMEM74B, TMEM91, TMSB10, TNFSF12, TNNI1, TNS1, TOP2B, TOP3B, TOR1A, TOX4, TRARG1, TRAV12-1,
TRAV12-2, TRBV7-2, TRBV7-6, TRDMT1, TRHDE, TRIM2, TRIM52, TRIM62, TRIM7, TRPA1, TRPV1, TRUB2, TSC1, TSC22D4, TSHZ2, TSKU, TSLIG3C, TSPAN18, TSSK3, TTC17, TTC5, TTC9, TUBA1A, TUBA1C, TUBB2A,
TXK, TXLNB, U2SURP, UBA1, UBAC2, UBB, UBE2K, UBE2QL1, UBE3C, UBR2, UGGT1, UNC93B1, UPRT, USB1, USP30, USP36, USP9X, UTS2B, VAC14, VANGL1, VAV1, VGLL4, VIT, VOPP1, VPS33A,
VPS51, VSIR, VSTM2L, WDR11, WDR25, WDR45B, WDR53, WDR82, WDR83, WDR83OS, WEE2, WNT10A, WNT10B, WNT5A, WSCD1, WWTR1, XKR6, XKR9, XPO1, YARS1, YJU2, ZBBX, ZBTB38, ZBTB4, ZCCHC24,
ZFHX3, ZFHX4, ZFP30, ZHX3, ZKSCAN3, ZMYND8, ZNF217, ZNF331, ZNF345, ZNF382, ZNF391, ZNF395, ZNF404, ZNF408, ZNF432, ZNF440, ZNF461, ZNF513, ZNF529, ZNF536, ZNF540, ZNF546, ZNF567, ZNF571, ZNF608,
ZNF740, ZNF780A, ZNF780B, ZNF790, ZNF827, ZNF84, ZNF860, ZSCAN16, ZSWIM2, ZSWIM9, ZYG11A
